# cyclin D3-CDK6 complex

Organism: Bos taurus
Source: Gene Ontology annotations
Aspect: cellular component
Evidence codes: IEA electronic annotation

A protein complex consisting of cyclin D3 and cyclin-dependent kinase 6 (CDK6). Cyclins are characterized by periodicity in protein abundance throughout the cell cycle. Cyclin-dependent kinases represent a family of serine/threonine protein kinases that become active upon binding to a cyclin regulatory partner.

Genes annotated directly (1):
- CCND3 (cyclin D3): part of, IEA

Identifier: GO:0097133
Parent terms: is a cyclin-dependent protein kinase holoenzyme complex
